Set: PMC10119310-41598 2023 33059 MOESM4 ESM.xlsx-KEGG-geneset-FOS FOS
Species: Homo sapiens
Database: Enrichr library Rummagene transcription factors
Study: PMC10119310
Set type: gene sets mined from supplementary tables of open-access papers
Resource: https://rummagene.com/

Genes (35):
MYL12B PRPF3 RAMP1 PPP2R1A H2BC18 MYL12A POLR2C PLCG2 MMP14 ATP5F1B DVL3 COL6A1 TMSB4X DPYSL5 LEPR SLC25A31 IL10RA MAP2K6 LIPA UBE3C PAK1 RPS6KB2 MT-ND5 NT5C NDUFA9
WNT6 CLDN22 OR5C1 VAV3 PPP3CA PLCB3 HRAS PSD2 CDKN1B GABRG2
